# SNU478

Organism: Homo sapiens
Source: Harmonizome dataset CCLE Cell Line Gene Expression Profiles
Set type: cell line
Association: gene-cell line associations by differential expression of gene across cell lines
Measurement: gene expression by microarray

cell line derived from biliary_tract (Cancer Cell Line Encyclopedia)

High expression (188):
BCL2L14, CREBL2, DUSP16, LRP6, WBP11, LOC100506016, BORCS5, POTEKP, TTLL12, LOH12CR2, PES1, PEX26, C12orf60, RND1, ETV6, PDPR, MUC5AC, MANSC1, UQCC3, SEC23IP, PDCD11, TUBA4A, FAM24A, TAT, DHX32,
GAL, DDB1, ERP27, TYMP, PIRT, GLRX3, POLR3H, ABLIM1, CCDC196, OR2S2, SPINK1, CLEC10A, DRG1, CLTB, CCDC172, LOC100506431, NT5C1B, TCOF1, MT1G, LDHB, KRT82, OR7C1, PCSK6, CTBP2, NYNRIN,
MCAT, H2AJ, INPP5A, RDH16, TTC22, UBD, CRKL, MRTFA, PRNT, LINC01553, BMS1, SCO2, SLC22A1, LZTR1, MED15, CFB, ABCF2, GRB10, IQCF4P, NR4A1, FZD10, HHLA2, LAD1, BCCIP, ADAM6,
RTN4R, ZDHHC6, RPS6KA4, PCNX3, NOLC1, POLR1G, RDH13, SAAL1, IGFL1, LOC100505985, GABRP, FAM151A, WNT7B, ABTB2, HTR1B, SSRP1, PDZD8, CACUL1, SRRD, PITPNB, FAM81A, UFD1, ECHS1, SFXN4, RASSF10,
OR1F2P, SMPD2, OR2F1, GGN, WDR74, C4BPA, KIR2DL4, CEACAM6, EIF3B, MST1L, SLC8B1, EGFLAM-AS2, IDE, CDC42EP1, IPO4, DMRTA1, BZW2, SLC22A3, POLR2F, MYC, PGAP2, RUVBL2, PLEKHG7, CCDC97, MKI67,
VNN1, EIF4G2, SLC25A39, TRIM28, SRI, NCOA7, EFNA1, SLC28A3, PITRM1, KRTAP4-6, TEX13B, RNASET2, LINC00301, CCNQ, CIMIP4, PRDM14, PPP2R2D, LONRF3, GALNT18, SLCO1B3, HDHD5, ATAD3B, MIEF1, GCN1, TACC2,
CPS1-IT1, PPBP, TFIP11, TMPRSS3, LOC100652931, CXCL17, MCMBP, ZSCAN5A, GOLT1B, AARSD1, NCLN, TMX2, C2, DDX17, ZNRD2, LMTK1, DESI1, PLA2G2D, ZNF74, BUD23, FOSB, APOBEC4, ARFIP2, MRPS17, HS6ST2,
SPTBN2, CYP11B1, HSPBP1, OR2L1P, CHST5, DIO3, LOC284933, SLK, BRMS1, SNRNP70, TRAV26-2, DENND2B, SELENOO

Low expression (151):
PABIR2, MOSPD1, HAND2, SPDYE1, AZI2, MOSMO, CNTN6, TMEM204, C9, TREX2, ZC2HC1B, NTAQ1, AZU1, ANKLE1, ZBP1, CRYZL1, TEX26-AS1, CHMP5, CHRNG, TSC1, B4GALNT1, TAS2R3, YJU2B, NIPSNAP3A, SLC25A42,
TMEM219, CLRN1-AS1, ADGRA1, ARHGAP19-SLIT1, ERCC3, BPIFA4P, KLK3, FLOT1, LY6G6F, WFDC5, EFCAB12, ADGRL3, LOC100506325, APOLD1, CLHC1, RND2, VIRMA, DHPS, FAM167B, ZNF16, APPBP2, ABI3BP, ACYP2, ANKRD18A, LHX1,
CYP4V2, NLRP12, TMEM68, TAS2R4, CEP19, TPH1, CEL, MED30, NDUFV3, DDHD2, S100PBP, CNEP1R1, CCDC85A, MAFG, LOC100505774, ACMSD, ASPA, PRDM16, TPT1, ADGRG7, TAF1L, CCR3, HMGCL, VPS28, STK11,
GALNT16, BCLAF3, LOC100652972, IL36G, ING4, SNX16, P2RY8, IFT80, SLC27A1, TMEM128, KAT2B, METTL25B, ZFHX4, YIPF4, ZNF250, GRM1, TERF2IP, PCOLCE, ALAD, MORC2-AS1, ARG1, ANKHD1, TAS2R41, ILKAP, KCNIP1,
RMDN1, NPB, ZNF7, IQCF3, H1-6, SCNN1D, SLC30A2, RFPL2, SMIM19, RAD21, OSBPL2, APBB1, RRM2B, SMAD9, ZBED11, ELOC, CCDC159, LSM1, ANP32CP, PDE11A, CMTM3, SLC18A1, H4C8, ZMYM5, ZNF134,
FBLN2, ACOT8, EFEMP2, INTS8, SUCLA2, SLX4, TERF1, CACNA1F, TNFSF4, SLC35E2A, PIN4, ZNF510, KCNA5, KLKB1, SNAPC2, SMC5, TRAV36DV7, VAMP2, SMYD4, SNTA1, PCED1A, SENP7, VAMP1, JAKMIP1, TREX1,
SLCO6A1
